# PMC8927344-41416 2021 1621 MOESM2 ESM.docx-3-RUNX1 RUNX1

Organism: Homo sapiens
Source: Enrichr library Rummagene transcription factors
Set type: gene sets mined from supplementary tables of open-access papers
Resource: https://rummagene.com/

Genes (37):
S100A14, S100A7, S100A7A, S100A7P3, S1PR1, SCNN1A, SDC4, SELE, SERINC5, SERPINA1, SERPINE1, SERPING1, SETD2, SFRP1, SFRP2, SH2B3, SHB, SIRT1, SLPI, SMAD3, SMAD5, SMOC1, SOD1, SRC, SRF,
SRPK2, SSTR2, STAB2, STAT1, STAT3, SV2B, SYK, TACSTD2, TAL1, TBX1, TBX4, TCF3

Study: PMC8927344
